Organism: Homo sapiens
Source: Harmonizome dataset HMDB Metabolites of Enzymes
Set type: metabolite
Association: protein-metabolite associations by manual literature curation
Measurement: association by literature curation

Genes (42):
ABHD4, ATP10A, ATP10B, ATP10D, ATP11A, ATP11B, ATP11C, ATP8A1, ATP8A2, ATP8B1, ATP8B2, ATP8B3, ATP8B4, ATP9A, CEPT1, NAPEPLD, PEBP1, PEBP4, PEMT, PISD, PLA2G10, PLA2G12B, PLA2G1B, PLA2G2D, PLA2G2E,
PLA2G2F, PLA2G3, PLA2G4A, PLA2G4B, PLA2G5, PLA2G6, PLD1, PLD2, PLD3, PLD4, PLSCR1, PLSCR2, PLSCR3, PLSCR4, PLSCR5, PLTP, SELENOI

Gene set: PE(20:3(5Z,8Z,11Z)/20:4(5Z,8Z,11Z,14Z))
Link: http://www.hmdb.ca/metabolites/HMDB09333
